Organism: Pseudomonas aeruginosa PAO1
Source: Gene Ontology annotations
Aspect: molecular function
Evidence codes: IBA biological aspect of ancestor; IEA electronic annotation

Genes annotated directly (4):
- rpsF (30S ribosomal protein S6): enables, IBA
- era (GTPase Era): enables, IEA
- rpsR (30S ribosomal protein S18): enables, IBA
- rpsT (30S ribosomal protein S20): enables, IBA

GO term: small ribosomal subunit rRNA binding
Binding to small ribosomal subunit RNA (SSU rRNA), a constituent of the small ribosomal subunit. In S. cerevisiae, this is the 18S rRNA.
Identifier: GO:0070181
Synonyms: 18S rRNA binding; SSU rRNA binding
Parent terms: is a rRNA binding
